regulation of T cell migration
Sus scrofa, Gene Ontology annotations

Any process that modulates the frequency, rate or extent of T cell migration.

Identifier: GO:2000404
Synonyms: regulation of T lymphocyte migration; regulation of T-cell migration; regulation of T-lymphocyte migration
Parent terms: is a regulation of lymphocyte migration
Regulates: regulates T cell migration
Child terms with annotated genes: regulation of T cell chemotaxis (7); negative regulation of T cell migration (4); positive regulation of T cell migration (15); regulation of T cell extravasation (3); regulation of thymocyte migration (3)
Aspect: biological process
Evidence codes: IEA electronic annotation; ISS sequence or structural similarity

Genes annotated directly (2):
- GPR15LG (G protein-coupled receptor 15 ligand): involved in, ISS; IEA
- SPN (sialophorin): involved in, IEA

Further genes annotated to more specific terms (21):
ABL1 ADAM10 ADAM17 AIF1 AIRE APOD APP ASCL2 CCR2 CD69 DOCK8 IL27RA ITGB3 LRCH1 OXSR1 P4HB RHOA RIPK3 WNK1 WNT5A XCL1
